Organism: Homo sapiens
Source: miEAA, NPInter precursor

microRNAs (1):
- hsa-mir-122

microRNA set: NONHSAG054664
